Transcription factor: CEBPA (CCAAT enhancer binding protein alpha) (part 7 of 8)
Species: Homo sapiens
Database: UniBind robust binding sites
Method: ChIP-seq peaks with a well-placed motif match, within 1000 bases of a transcription start site; from most of the collection's experiments

Genes with a site, most supported first, continued:
RNA5SP371, ENSG00000258072, SSH1, USP30, ENSG00000256262, AC007637.1, FAM222A-AS1, GLTP, AC007834.1, TCHP, C12orf76, ENSG00000286220, ARPC3, CCDC63, CUX2, PHETA1, ADAM1B, NAA25, RPS15AP32, RASAL1, CFAP73, DDX54, RITA1, DRC10, TPCN1,
AC009731.1, KSR2, VSIG10, LOC124900328, HSPB8, RAB35, RAB35-AS1, GCN1, SRSF9, RNF10, LOC128071547, ENSG00000289401, POP5, MLEC, ENSG00000286493, C12orf43, OASL, P2RX7, CAMKK2, TMEM120B, SETD1B, LINC01089, DIABLO, HIP1R, SNRNP35,
AC145423.3, MIR3908, ENSG00000279953, AC068790.4, AC068790.5, AC068790.6, DHX37, ENSG00000279233, LINC00939, LINC02826, ENSG00000280364, AC079949.1, AC079949.2, AC079949.5, LINC02375, ENSG00000265061, ENSG00000279180, ENSG00000279650, AC131009.2, PUS1, ENSG00000255992, SNORA49, NOC4L, DDX51, FBRSL1,
ENSG00000279700, P2RX2, POLE, PGAM5, GOLGA3, LOC124903064, ENSG00000279730, BNIP3P7, ST6GALNAC4P1, ENSG00000279951, AL512652.1, RNU4-9P, ENSG00000225585, SAP18, ENSG00000271250, MIPEPP3, LOC101928764, AL512484.1, LINC00327, LOC101927375, PSPC1P2, LINC00415, AL138966.2, CDK8, RPS3AP44,
ENSG00000223782, RNY1P1, MTIF3, ENSG00000289827, FLT3, PAN3, ENSG00000215049, ENSG00000237637, ENSG00000230300, ENSG00000288767, RFC3, LINC02343, SOHLH2, PROSER1, COG6, RN7SKP2, SUGT1P3, NAA16, VWA8, VWA8-AS1, ENSG00000237263, ENSG00000235285, ENSG00000289852, ENSG00000237361, TSC22D1,
ENSG00000225727, COG3, LRCH1, HTR2A, LINC00562, SUCLA2, NUDT15, ENSG00000233456, CYSLTR2, AL161421.1, FNDC3A, ENSG00000231665, PHF11, ENSG00000176882, KPNA3, AL136301.1, RNY4P30, GUCY1B2, RNY4P24, ENSG00000250299, ENSG00000273784, SUGT1, ENSG00000234421, LINC00374, ENSG00000214281,
TDRD3, ENSG00000225249, EIF4A1P6, ENSG00000270856, LOC105370232, ENSG00000237849, AL160254.1, ENSG00000226554, ENSG00000233460, BORA, MZT1, DIS3, PIBF1, AL139230.1, KCTD12, CLN5, ENSG00000283208, SLAIN1, EDNRB, AL139002.1, ENSG00000229249, TXNL1P1, AL360267.1, RPL29P29, ENSG00000271395,
ENSG00000282993, HNRNPA1P29, ENSG00000289204, TGDS, AL442067.1, AL445223.1, ENSG00000271437, RPS6P23, UBAC2, ENSG00000285448, ENSG00000280734, ASNSP3, PCCA, ENSG00000274605, GGACT, TMTC4, ENSG00000289594, TEX30, LINC00460, ENSG00000236053, IRS2, AL162497.1, AL355974.2, ANKRD10, ATP11A,
ENSG00000274922, MIR8075, LAMP1, TMEM255B, ENSG00000258541, OR4K13, PARP2, AL355075.4, RPPH1, ENSG00000259162, ENSG00000291038, ENSG00000259060, ENSG00000258810, AL161668.2, ZNF219, SUPT16H, LOC107984643, TRAV20, TRAV22, TRAV31, ENSG00000289495, TRAV41, TRD-AS1, TRAJ58, TRAJ57,
TRAJ4, TRAJ3, ABHD4, AC243965.2, ENSG00000280129, CDH24, LOC105370705, ENSG00000240131, BCL2L2, AL136419.3, LINC02293, RPL26P3, LINC02281, ENSG00000258038, LINC03199, COCH, ENSG00000258474, AL161851.2, SNX6, SRP54, RPLP0P3, ENSG00000257720, PTCSC3, MIPOL1, ENSG00000258671,
ENSG00000258828, ENSG00000258894, RPL13AP2, RNA5SP384, ENSG00000258568, ENSG00000278009, RNU6-539P, ENSG00000289531, L2HGDH, RN7SL452P, TRIM9, LINC00640, ENSG00000258694, TXNDC16, ERO1A, GNPNAT1, GNPNAT1-DT, ENSG00000271075, ENSG00000258503, AL365295.1, BMP4, CDKN3, CNIH1, CGRRF1, SAMD4A,
RNU6ATAC9P, MAPK1IP1L, LGALS3, PELI2, AL138995.1, AP5M1, EXOC5, PSMA3, LINC00216, DACT1, LINC01500, ENSG00000258734, RPL37P5, SIX4, MNAT1, TRMT5, SLC38A6, HIF1A, ENSG00000258777, RPL31P5, ENSG00000258411, ENSG00000270912, MTHFD1, PPP1R36, SPTB,
RPPH1-2P, CHURC1-FNTB, CHURC1, GPX2, RNU2-14P, LOC100420096, RPL21P7, AL355076.2, FUT8, ENSG00000276116, EIF1AXP2, TMEM229B, ZFYVE26, RAD51B, ENSG00000242293, EXD2, SLC39A9, ERH, SUSD6, LOC646548, ADAM20P1, MED6, GTF3AP2, DCAF4, RBM25,
ENSG00000258813, ENSG00000258408, AC005225.2, DNAL1, PNMA1, ALDH6A1, LIN52, RN7SL530P, AC005479.2, ENSG00000258769, METTL5P1, AF111167.1, FLVCR2-AS1, TGFB3, VASH1, AF111169.4, ENSG00000288762, AC007686.4, LINC02289, NRXN3, GTF2A1, GTF2A1-AS1, SEL1L, AL121768.1, CAP2P1,
KCNK13, ENSG00000275198, ENSG00000287663, RPS6KA5, DGLUCY, AL135818.1, PPP4R3A, ENSG00000258774, RNU6-1258P, OTUB2, SERPINA12, SERPINA4, DICER1, DICER1-AS1, BDKRB1, RPL23AP10, RPL3P4, ENSG00000234648, HHIPL1, EML1, YY1, BEGAIN, LINC02285, LOC124903386, AL359682.1,
RPL21P13, SIVA1, CDCA4, ENSG00000230157, IGHD2-15, ENSG00000288730, IGHV1-3, IGHVIII-13-1, ENSG00000289598, IGHVII-33-1, IGHV4-34, IGHV4-59, IGHV3-72, IGHV7-81, AC026495.1, ENSG00000276141, ENSG00000290399, ENSG00000283273, PDCD6IPP1, LOC283683, ENSG00000277755, MKRN3, ENSG00000260232, ENSG00000259905, ENSG00000286110,
SNORD115-48, LOC124903448, LINC02346, ENSG00000258965, GABRG3, ENSG00000232431, ENSG00000271616, AC022613.3, ENSG00000260382, MTMR10, ENSG00000259720, NUTM1, ZNF770, ENSG00000280396, MEIS2, AC078909.1, LINC01852, TSLIG3B, AC113146.1, C15orf62, VPS18, EXD1, CHP1, ENSG00000285920, ENSG00000259838,
CAPN3, AC090510.3, RPS3AP47, CCNDBP1, AC068724.1, LOC124903478, MAPDA, LCMT2, ELL3, SERF2, ENSG00000262560, WDR76, GOLM2, ENSG00000289277, EIF3J, EIF3J-DT, AC051619.8, CEP152, ENSG00000259700, SECISBP2L, AC013452.2, ENSG00000259531, GABPB1-IT1, USP8, RNA5SP395,
AP4E1, CYP19A1, AC020891.2, SCG3, AC026770.1, GNB5, ENSG00000259577, ENSG00000287500, ENSG00000280362, LOC105370829, PYGO1, ENSG00000285805, ZNF280D, AC010999.1, GCOM1, MYZAP, ALDH1A2, RNF111, AC092757.3, AC092757.2, ENSG00000259657, FOXB1, ENSG00000289162, ENSG00000240163, C2CD4A,
ENSG00000289547, GOLGA2P11, MIR6085, ENSG00000259498, RAB8B, CA12, ENSG00000275785, DAPK2-AS1, AC100830.2, AC100830.3, PIF1, ENSG00000270218, PDCD7, CILP, ENSG00000270690, AC011939.2, ENSG00000259924, SMAD3-AS1, ENSG00000242634, AAGAB, IQCH, ENSG00000260109, ENSG00000260602, ANP32A, PAQR5,
TLE3, UACA, RNU2-65P, ENSG00000260173, LOC105370887, ENSG00000273025, LOC646665, LOC100420930, CD276, ISLR, ENSG00000280309, CCDC33, UBL7, UBL7-DT, ENSG00000275527, CLK3, AC100835.1, MPI, COX5A, RPP25, CIMAP1C, LOC101929408, ENSG00000187812, ENSG00000291009, RN7SL510P,
ENSG00000260685, NRG4, ETFA, ENSG00000278991, IREB2, PSMA4, RASGRF1, LOC100420205, FAH, ARNT2-DT, AC023302.2, ENSG00000286488, STARD5, AC103858.2, ENSG00000284709, MEX3B, EFL1, CPEB1, ENSG00000260836, SNHG21, FSD2, ENSG00000259308, ZSCAN2, ENSG00000291159, NMB,
AC012291.2, RNU6-339P, MIR1276, ENSG00000259195, NTRK3, ENSG00000279945, DET1, ENSG00000173867, ENSG00000259569, AC013391.2, ANPEP, RNU7-111P, ARPIN, ARPIN-AP3S2, ENSG00000259273, AC087284.1, IQGAP1, MAN2A2, HDDC3, RCCD1, ENSG00000258384, MIR3175, AC112693.1, ENSG00000280291, ARRDC4,
LYSMD4, RNU6-181P, ENSG00000259381, AC015712.1, GCAWKR, AC015712.4, ENSG00000272639, ENSG00000279970, ENSG00000259464, TM2D3, TARS3, WASH3P, POLR3K, SNRNP25, PGAP6, RPL23AP5, DECR2, RAB11FIP3, STUB1, CIAO3, RPUSD1, CHTF18, TSR3, GNPTG, ENSG00000219027,
MAPK8IP3-AS1, IGFALS, HAGH, FAHD1, LINC02124, MIR4516, PKD1, MIR3180-5, TRAF7, SNHG19, MLST8, PGP, MIR4717, PRSS22, AC003965.2, LOC101929566, MMP25, LOC124903629, ZNF200, ZNF263, TRAP1, TRIDDENT, LINC01569, ENSG00000288935, ENSG00000280063,
AC012676.3, ROGDI, GLYR1, EEF2KMT, ENSG00000285567, METTL22, AC007221.1, ATF7IP2, ENSG00000289023, CLEC16A, AC007014.1, ENSG00000262636, ENSG00000241641, ENSG00000259899, AC010333.3, CPPED1, U95743.1, RNU7-125P, ABCC6P2, ENSG00000290943, BMERB1, ENSG00000280429, XYLT1, AC091489.1, AC138811.1,
SMG1, ENSG00000259925, THUMPD1, RNU6-944P, LOC107984888, DNAH3, CRYM, SMG1P3, MIR3680-1, ENSG00000258186, RNU6-1005P, PDZD9, UBFD1, EARS2, NDUFAB1, ENSG00000279276, LINC02175, ZKSCAN2, ZKSCAN2-DT, IL4R, AC106739.1, KATNIP, GTF3C1, AC002551.1, ENSG00000271495,
NPIPB8, ENSG00000205534, ENSG00000279583, RN7SKP127, C16orf54, AC009133.3, MAZ, TAOK2, MAPK3, SNORA80C, RNU7-61P, MIR4518, ZNF688, AC002310.2, ZNF689, ENSG00000289491, ENSG00000260113, ENSG00000260899, TMEM265, RNF40, CFAP119, HSD3B7, AC135050.1, AC135050.4, BCKDK,
KAT8, AC135050.5, PRSS36, ITGAX, AC093520.1, ZNF843, ENSG00000260472, VN1R67P, ENSG00000261457, ENSG00000260724, SHCBP1, ENSG00000260889, RNA5SP425, ABCC12, LOC105371240, HEATR3, ENSG00000259843, AC007610.2, BRD7, AC007493.2, ENSG00000205414, LINC02168, RN7SKP142, CHD9, ENSG00000279722,
AC007347.1, NUDT21, MT2A, MT1X, ENSG00000259827, ARL2BP, POLR2C, CNGB1, CFAP20, ENSG00000260927, AC009118.3, AC092125.1, AC092138.1, CDH5, AC010542.4, CMTM3, CBFB, E2F4, FBXL9P, TMEM208, LRRC36, ZDHHC1, AGRP, ENSG00000279621, RNU6-1262P,
SLC7A6OS, PRMT7, ZFP90, CDH3, UTP4, CHTF8, DERPC, SNORA62, PDXDC2P, ENSG00000290709, ENSG00000261145, DDX19A, DDX19A-DT, AC012184.1, VAC14, CMTR2, LOC102723786, AC010547.2, AP1G1, PKD1L3, DHODH, ZFHX3-AS1, AC002044.1, AC116667.1, RPSAP56,
ENSG00000279420, AC009120.5, AC009120.2, ENSG00000261458, ZFP1, CTRB2, RN7SL520P, DUXB, ENSG00000261424, AC009139.1, WWOX, ENSG00000279129, LINC01229, C16orf46, ENSG00000245059, RNU6-1191P, CMIP, HSD17B2, SLC38A8, ADAD2, KLHL36, ZDHHC7, AC018695.2, LOC101928708, NR3C1P1,
BANP, ZC3H18, ENSG00000289151, SNAI3, CTU2, TRAPPC2L, AC135782.3, AC092120.1, CMPK1P2, ANKRD11-DT, CHMP1A, SPATA33, AC010538.1, CDK10, LINC02166, FANCA, AC133919.2, ENSG00000183688, GEMIN4, GLOD4, MRM3, ABR, AC144836.1, ENSG00000280408, YWHAE,
TLCD2, OVCA2, AC090617.10, HIC1, ENSG00000279040, ENSG00000262333, AC127521.1, VMO1, PSMB6, C17orf114, PLD2, MINK1, ENO3, SCIMP, C1QBP, SMIM48, NLRP1, WSCD1, ALOX12P2, SLC16A13, ENSG00000262067, CLDN7, NLGN2, TMEM256, ENSG00000262481,
SENP3, SOX15, RNF227, CTC1, AC135178.6, SLC25A35, LOC124903916, KRABD2, AC135178.4, RNU7-43P, AC002091.1, AC087501.1, RPL19P18, SCO1, ADPRM, ENSG00000263648, MYOCD-AS1, AC005304.2, HS3ST3B1, MGC12916, PMP22, AC005703.7, ENSG00000251537, AC005324.5, ENSG00000237057,
TTC19, RNU6-862P, SNORD65, ENSG00000260328, AC104024.3, AC055811.3, RPL13P12, ENSG00000290056, ENSG00000230865, PEMT, ENSG00000273948, ENSG00000274836, ALKBH5, MIEF2, LOC124904114, ENSG00000265185, AC007952.4, SNORD3D, LOC124900397, SPECC1-DT, ENSG00000266042, RPL34P31, RPS16P8, ENSG00000265453, KSR1,
ENSG00000288923, TNFAIP1, IFT20, AC005726.5, SNORD4B, SNORD42A, ENSG00000264138, ENSG00000263781, PIPOX, ENSG00000178082, GOSR1, ENSG00000264538, AC127024.5, CRLF3, AC138207.9, DPRXP4, ENSG00000264148, ENSG00000266865, LOC107984974, MIR4733HG, MIR4733, MIR4724, SUZ12, SH3GL1P1, MYO1D-DT,
CCT6B, ZNF830, FNDC8, ENSG00000267618, ENSG00000267315, AC060766.4, ENSG00000267046, SLFN14, AC243829.1, ZNHIT3, AC244093.3, AC243654.1, EPOP, CISD3, FBXO47, ENSG00000265460, STARD3, ERBB2, IKZF3, MIR6884, ENSG00000279199, ENSG00000287644, TOP2A, LOC105371773, SMARCE1,
KRTAP9-4, KRT31, KRT16, KRT42P, HAP1, JUP, NT5C3B, KLHL11, KAT2A, HCRT, HSD17B1-AS1, MLX, VPS25, PSME3, AOC4P, G6PC1, LOC124904138, RNU6-1137P, RNU6-406P, MIR2117HG, MIR2117, ENSG00000237888, LINC02594, ENSG00000261514, PYY,
NAGS, LOC124904009, AC103703.1, PLCD3, ARL17B, ENSG00000263293, AC004477.3, CBX1, SNX11, HOXB9, LINC03057, PRAC2, MIR3185, ENSG00000273750, ENSG00000277542, SNF8, ENSG00000289021, ENSG00000251550, RNU6-826P, AC091180.5, MIR6165, FAM117A, KAT7, AC027801.4, TMEM92-AS1,
LRRC59, ACSF2, RSAD1, MYCBPAP, AC021491.1, LUC7L3, MIR8059, RPL5P33, AC006141.1, MBTD1, UTP18, ENSG00000279743, MTCO1P40, PCTP, ENSG00000261882, C17orf67, SCPEP1, LOC101927557, RN7SKP94, DYNLL2, DYNLL2-DT, MPO, ENSG00000285897, ENSG00000290039, TEX14,
IGBP1C, TRIM37, LOC124904039, ENSG00000265415, GDPD1, YPEL2, RPS6KB1, RNFT1, RNFT1-DT, SCARNA20, LINC01999, PPM1D, RN7SL448P, INTS2, METTL2A, MIR633, ENSG00000265262, ENSG00000125695, PSMC5, FTSJ3, SNORA50C, ENSG00000281311, POLG2, ENSG00000271779, MIR4315-2,
RPL17P41, ENSG00000279880, ENSG00000267352, AC005332.2, ENSG00000278972, ENSG00000267471, LINC01152, LINC02003, SDK2-AS1, LINC00469, DNAI2, CD300LD, ENSG00000264659, USH1G, MRPL58, RNU6-362P, MRPS7, GGA3, AC011933.4, RNU6-938P, TMEM94, CASKIN2, TSEN54, ERLN, RECQL5,
SAP30BP, GALK1, FBF1, MIR6868, PRPSAP1, RPL7P49, SNORD1A, LOC105274304, MFSD11, MIR636, LOC105371899, ENSG00000280122, SCARNA16, MIR6516, RNU4-47P, LOC112268198, ENSG00000267506, AC021683.6, TNRC6C, SYNGR2, ENSG00000267737, SOCS3, SOCS3-DT, ENDOV, RNF213-AS1,
ENSG00000213128, BAIAP2, ENSG00000289913, MIR4740, AC110285.4, FAAP100, TSPAN10, CCDC137, HGS, ARL16, MCRIP1, NPB, FASN, AC132872.2, OGFOD3, AC124283.1, FN3KRP, FN3K, TBCD, METRNL, THOC1, ENSG00000263884, ENSG00000264189, ENSG00000289061, ENSG00000265907,
LPIN2, LOC124900407, ENSG00000277447, RNU7-25P, MYOM1, MYL12B, MYL12-AS1, RPL21P127, ENSG00000177337, AP005203.1, LINC01892, L3MBTL4-AS1, AP005900.1, MTCL1, GACAT2, ANKRD12, TWSG1, AP001033.3, ENSG00000266891, RNA5SP449, PIGPP4, AP005209.2, ENSG00000267165, ENSG00000267480, SPIRE1,
CEP76, PSMG2, SEH1L, LDLRAD4-AS3, AP005131.2, RPL36AP49, AC006557.3, RNU6-316P, OR4K8P, AC015878.2, SNRPD1, MIR133A1, RPL34P32, RNU6-702P, AC110603.1, TAF4B, ENSG00000263829, AC012588.1, DSG3, RN7SKP44, AC022960.1, ENSG00000276486, AC009831.1, LOC105372058, ASXL3,
ENSG00000267642, AC011815.2, GALNT1, MIR3929, ELP2, RPL12P40, LOC101927857, RNU6-1242P, AC068688.1, SETBP1-DT, ARK2N, ENSG00000267587, PIAS2, KATNAL2, RNU6-708P, MIR4744, RN7SL310P, MAPK4, AC012433.2, LINC01917, ENSG00000264296, SNORA37, MBD2, C18orf54, STARD6,
RAB27B, AC007673.1, LINC01416, ONECUT2, AC027097.2, MIR3591, MIR122, AC090213.1, AC090409.1, AC100843.1, KDSR, KDSR-DT, SERPINB3, SERPINB2, PRPF19P1, DSEL, DSEL-AS1, TMX3, LINC01910, LOC105372187, RNA5SP460, TIMM21, FBXO15, RN7SL551P, ZNF407-AS1,
ENSG00000275827, ZNF516-DT, AC027575.2, AC091027.1, ENSG00000267628, LOC124904332, RBFA, AC090360.1, ENSG00000279753, PWWP3A, AC005256.1, AC012615.1, ENSG00000279653, MIR1227, LINGO3, AC104530.1, SPPL2B, LSM7, MIR7108, RN7SL121P, DIRAS1, AC006538.4, ZNF554, ZNF555, ZNF77,
ENSG00000288906, NCLN, ENSG00000280103, DOHH, ENSG00000266959, YJU2, ENSG00000280247, TMIGD2, PLIN5, MIR7-3, PLIN3, MIR4747, RPL36, CATSPERD, LOC101928844, CAPS, RANBP3, RANBP3-DT, MLLT1, ACER1, CLPP, AC011491.3, AC011491.2, CRB3, ENSG00000269546,
VAV1, ENSG00000268758, ZNF557, MBD3L3, ZNF358, PNPLA6, XAB2, PET100, ENSG00000268400, RNA5SP463, AC010336.2, FBN3, RAB11B, MIR4999, RAB11B-AS1, AC092316.1, ENSG00000267154, OR1M1, OR7D2, ZNF699, ZNF559, ZNF559-ZNF177, ZNF426, ZNF426-DT, PIN1,
PIN1-DT, OLFM2, RDH8, MIR5589, SHFL, MRPL4, RAVER1, AC114271.1, PDE4A, AC011461.1, ATG4D, TMED1, ENSG00000278643, MIR6886, CNN1, ELOF1, ENSG00000214223, ENSG00000220949, AC008543.4, ENSG00000213297, ZNF625, ENSG00000248406, ZNF799, ENSG00000268744, ZNF443,
ENSG00000268870, FBXW9, THSD8, RTBDN-AS1, GCDH, SYCE2, MIR5695, MIR6515, RAD23A, DAND5, LYL1, TRMT1, IER2, AC011446.3, C19orf53, RN7SL619P, PODNL1, PRKACA, AC011509.1, ENSG00000266913, ADGRE5, AC008569.1, DDX39A, PKN1, ENSG00000256210,
RNU6-782P, EPHX3, ENSG00000270802, AKAP8L, WIZ, RASAL3, LOC100422106, UCA1, CLEC4OP, ENSG00000280412, ENSG00000267517, ENSG00000279198, HSH2D, AC024075.1, SIN3B, MYO9B, HAUS8, AC020913.1, ANKLE1, MVB12A, AC010319.3, TMEM221, SLC27A1, COLGALT1, RPL21P130,
AC008761.2, ENSG00000279300, B3GNT3, ARRDC2, ENSG00000279172, IL12RB1, MPV17L2, JUND, LSM4, LRRC25, ELL, RN7SL70P, ENSG00000064489, RFXANK, ENSG00000213999, BORCS8, NR2C2AP, MIR640, PBX4, ENSG00000266904, ZNF56P, ENSG00000268070, ZNF682, BNIP3P22, ZNF626,
ENSG00000269110, ENSG00000280171, ZNF714, ENSG00000268357, ZNF431, ENSG00000268995, ZNF493, LINC00664, BNIP3P26, ENSG00000270317, AC022145.1, ZNF724, AC005616.1, UQCRFS1, UQCRFS1-DT, ZNF536, AC005597.1, DPY19L3, DPY19L3-DT, RN7SL789P, SLC7A9, ENSG00000267611, ENSG00000289378, GARRE1, ENSG00000252230,
GRAMD1A, ENSG00000269303, MAG, ENSG00000268222, KIRREL2, ENSG00000280023, ZFP14, ZNF790, ZNF345, ENSG00000291239, AC010632.1, ZNF585A, ZNF383, AC093227.1, SIPA1L3, AC008395.1, SPINT2, CATSPERG, MAP4K1, EIF3K, ACTN4, IFNL4, ENSG00000213926, TIMM50, AC005393.1,
ZNF546, AKT2, SERTAD3, NUMBL, ITPKC, COQ8B, CYP2T1P, ENSG00000237118, CYP2A6, CYP2G1P, ENSG00000271299, RN7SL718P, RN7SL34P, B9D2, B3GNT8, ENSG00000269800, CEACAM21, AC243960.1, DNAJC19P2, ZNF574, ENSG00000289115, PAFAH1B3, MEGF8, CXCL17, AC005392.1,
XRCC1, L34079.3, ZNF576, SRRM5, IRGC, SMG9, KCNN4, ZNF225-AS1, ZNF226, AC138470.2, ZNF227, ZNF235, CEACAM22P, EXOC3L2, ENSG00000242675, EML2, MIR330, DMPK, PGLYRP1, HIF3A, AC011484.1, PNMA8B, GNG8, STRN4, FKRP,
C5AR1, AC010519.1, BSPH1, SYNGR4, TMEM143, SULT2B1, RPL18, AC022154.1, BCAT2, PPFIA3, CD37, ENSG00000268157, TEAD2, GFY, MIR150, TSKS, FUZ, MIR6800, PNKP, SIGLEC16, ZNF473, ENSG00000287001, SHANK1, ENSG00000228674, AC011473.2,
ENSG00000268889, SIGLEC10, ZNF175, PPP2R1A, ENSG00000268015, AC010320.3, ZNF808, ZNF320, ZNF160, VN1R103P, MIR524, SEPTIN7P8, MYADM, TMC4, RPS9, RNU6-1307P, YME1L1P2, LILRB2, MIR4752, LILRA5, LENG8-AS1, ENSG00000235681, ENSG00000213016, LILRA1, ENSG00000238094,
ENSG00000275012, MIR6802, TMEM150B, GARIN5B, TMEM190, AC020922.3, RPL28, ZNF628, ENSG00000269859, NAT14, ZNF524, FIZ1, ZNF784, EPN1, AC008735.2, AC010525.1, ZNF787, ZNF444, ZNF667-AS1, ZNF667, ZNF470, ZNF470-DT, MIMT1, ZIM2, ENSG00000274777,
AC003682.1, ZNF551, ENSG00000269026, ZNF671, ZNF776, ZNF586, ZNF417, ENSG00000269476, ENSG00000279611, ZNF132, ENSG00000269473, TRIM28, RN7SL525P, ALKAL2, ENSG00000228643, ENSG00000233684, LINC01874, ENSG00000289941, AC018685.2, EIPR1, AC108488.1, RNASEH1, RNASEH1-DT, ENSG00000286905, RPS7,
LOC124907726, COLEC11, ENSG00000252238, ENSG00000289300, RSAD2, LOC101929510, KIDINS220, AC093904.1, CPSF3, YWHAQ, GRHL1, AC010969.1, AC104794.5, AC007314.1, AC106875.2, AC009486.1, LOC105373436, AC011897.1, RN7SL104P, RN7SKP168, RAD51AP2, RDH14, RNU6-1215P, SDC1, HS1BP3,
UBXN2A, SF3B6, ENSG00000286829, ENSG00000229593, EFR3B, ASXL2, KIF3C, ENSG00000286707, CENPA, AC013472.2, AC013403.2, KHK, ENSG00000213453, IFT172, RBKS, ENSG00000227938, ENSG00000242915, SNORD92, LBH, AL133247.1, MIR4430, RASGRP3, ENSG00000119812, ENSG00000196085, EIF2AK2,
ARL14EPP1, CEBPZOS, PRKD3-DT, RNU6-951P, ENSG00000271443, ENSG00000235586, GALM, ARHGEF33, ENSG00000289003, LINC02898, ENSG00000226523, ENSG00000232202, DYNC2LI1, ENSG00000226972, AC009236.1, RN7SL414P, SRBD1, SOCS5, ENSG00000222005, AC093732.2, ENSG00000236549, LOC105374593, ENSG00000272663, CRYGGP, CHAC2,
CIMIP6, RNU6-775P, CFAP36, PPP4R3B-DT, PPP4R3B, RNU1-32P, AC007381.2, ENSG00000228590, PAPOLG, ENSG00000212978, DEMA1, FAM161A, TMEM17, RPS4XP5, ENSG00000229221, VPS54, AFTPH, MIR4434, RN7SL211P, VTRNA2-2P, ENSG00000232046, AC007403.1, LINC01829, LINC02831, PNO1,
DNAAF10, PPP3R1-AS1, LINC01890, RNU6-1216P, RNA5SP96, RN7SL604P, ENSG00000289250, MXD1, ENSG00000235289, ATP6V1B1-AS1, RN7SL160P, ENSG00000234896, RNU6-105P, ENSG00000289327, PRADC1, DGUOK-AS1, ENSG00000257800, INO80B, INO80B-WBP1, TTC31, CCDC142, LOXL3, DOK1, RPS28P5, HK2,
HK2-DT, LINC01291, MRPL19, ENSG00000200488, RN7SL113P, GGCX, TMEM150A, C2orf68, ENSG00000266931, ANAPC1P2, KRCC1, ENSG00000290104, ENSG00000224607, ENSG00000291142, AQP7B, ENSG00000261522, LOC100133920, ENSG00000204685, ANKRD36, LINC01849, CNOT11, SNORD89, AC007271.1, TMEM182, MRPS9-AS2,
AC012360.2, AC005040.2, SH3RF3, ENSG00000259863, TMEM87B, AC093675.1, AC092645.2, ZC3H6, ENSG00000231747, ENSG00000237753, IL36A, ENSG00000231292, ZNG1B, MIR1302-3, ENSG00000287165, WASH2P, DDX11L2, ACTR3-AS1, AC010982.2, CCDC93, ENSG00000279227, LINC01956, SCTR-AS1, GLI2, ENSG00000230993,
GPR17, LIMS2, ZFP91P1, POLR2D, POTEF, MED15P9, SMPD4, MZT2B, SMIM39, FAM168B, AC073869.3, ENSG00000288031, BNIP3P46, RNU6-1132P, MGAT5, LCT-AS1, ENSG00000224231, AC078882.1, SFXN4P1, AC092652.2, AC079163.2, RNU7-2P, ENSG00000281772, ENSG00000224007, RNU2-9P,
AC105402.4, ENSG00000286335, LINC01818, AC104777.1, ENSG00000213201, AC018731.1, CACNB4, ENSG00000226213, GALNT13, KCNJ3, AC061961.1, LINC01876, ENSG00000286530, ERMN, ENSG00000231158, UPP2, MIR6888, ENSG00000270893, ENSG00000230783, LINC01806, PSMD14, RNA5SP108, ENSG00000237844, GRB14, SCN2A,
RNU6-766P, BBS5, ENSG00000251569, FASTKD1, ENSG00000229827, SSB, MYO3B-AS1, ERICH2, ENSG00000234350, AC007405.2, ENSG00000224553, DYNC1I2, ENSG00000288958, ENSG00000280414, ENSG00000179997, MTX2, LINC01117, OSBPL6, ENSG00000202216, LOC124900526, CWC22, UBE2E3, FRZB, NCKAP1, KRT8P10,
GULP1, WDR75, ENSG00000288866, ANKAR, STAT4, ENSG00000278406, AC010983.1, RNU6-169P, LINC01827, LOC100420572, HECW2, HNRNPA3P15, ENSG00000213104, SF3B1, ENSG00000225421, FTCDNL1, C2orf69, LOC101927687, AOX2P, BZW1, BZW1-AS1, ORC2, ENSG00000183308, FLACC1, TMEM237,
AC007279.2, SNORD11B, BMPR2, AC064836.3, ENSG00000289490, FAM117B, CYP20A1, ENSG00000289294, ABI2, AC080075.1, RAPH1, LOC100287498, PPIAP68, CMKLR2, ADAM23, AC010731.2, METTL21A, SAILR, LOC105373854, CRYGC, ENSG00000228111, ARPC1BP1, H3P9, CPS1, AC079610.2,
MREG, LOC107985984, SMARCAL1, ENSG00000235042, RPL37A, RPL37A-DT, LOC124907978, TNS1-AS1, PLCD4, STK16, GLB1L, LOC105373888, ENSG00000233868, RNF228, ACSL3, SERPINE2, ENSG00000224826, MIR5702, AC010735.1, MFF, MFF-DT, TM4SF20, SCYGR1, AC064853.1, DAW1,
LINC01807, RN7SKP283, PID1, AC009950.1, SP110, SP140, ITM2C, ENSG00000230385, GPR55, AC012507.3, PSMD1, AC017104.3, SNORD82, ENSG00000283312, ENSG00000283491, PTMA, DIS3L2, ENSG00000275157, UGT1A7, UGT1A1, TRPM8, COL6A3, HES6, NDUFA10, AC124861.2,
AC124861.1, ANKMY1, DUSP28, CAPN10, CAPN10-DT, ENSG00000235861, DTYMK, ING5, D2HGDH, AC114730.1, AC114730.2, PDCD1, ENSG00000233806, C20orf96, SOX12, RBCK1, TBC1D20, CSNK2A1, ANGPT4, C20orf202, NSFL1C, SIRPG, ENSG00000234282, SNRPB, NOP56,
MIR1292, PCED1A, VPS16, DNAAF9, ENSG00000288577, MIR103A2, MIR103B2, RPL21P2, ENSG00000231071, LOC124900464, GPCPD1, CASC20, LINC01751, HAO1, ENSG00000230750, LOC128706665, JAG1, ENSG00000230990, AL109837.3, AL161938.1, BTBD3, ESF1, NDUFAF5, MACROD2, LOC613266,
ENSG00000273998, SNRPB2, AL034428.1, AL121892.1, BFSP1, MGME1, ZNF133, RNA5SP476, SMIM26, ENSG00000284776, NAA20, CFAP61, CRNKL1, ENSG00000233492, ENSG00000279082, ENSG00000225170, LINC00261, LINC00656, LINC01431, NAPB, CST3, APMAP, AL035661.2, ACSS1, AL121772.3,
AL031673.1, ZNF337, ENSG00000226465, ENSG00000175170, ENSG00000283005, ENSG00000290901, MIR3193, BCL2L1-AS1, TPX2, ENSG00000289492, RNU1-94P, PDRG1, ENSG00000226239, LOC101929698, EFCAB8, RPL12P3, BPIFB5P, CDK5RAP1, ENSG00000288878, ZNF341, LOC124904890, ITCH, ENSG00000289720, MAP1LC3A, ENSG00000225336,
GSS, EDEM2, RNA5SP483, MT1P3, UQCC1, GDF5, ERGIC3, ENSG00000224497, ENSG00000222460, NORAD, AL121895.2, DLGAP4, HNRNPA3P2, SLA2, DSN1, RPS3AP3, MANBAL, AL034422.1, BLCAP, AL109614.1, TGM2, BPI, AL391095.3, ACTR5, AL009050.1,
MAFB, LPIN3, LOC107985380, GDAP1L1, KCNK15, LINC01260, AL118522.1, DNTTIP1, WFDC3, ZNF335, MMP9, AL035106.1, ARFGEF2, CSE1L, CSE1L-DT, RN7SL197P, ENSG00000231878, LINC01273, LINC01271, ENSG00000231715, PTPN1, MIR645, ATP9A, SALL4, RNU6-347P,
ZFP64, ENSG00000259723, ENSG00000287886, AC006076.1, AL133335.1, RAE1, MTND1P9, AL109955.2, ENSG00000270411, STX16, NELFCD, PRELID3B, ZNF831, AL389889.2, PPP1R3D, FAM217B, LOC105372703, ENSG00000289236, SS18L1, MTG2, ENSG00000289537, AL450469.1, ENSG00000277496, MRGBP, COL9A3,
ENSG00000225978, HAR1B, ENSG00000274915, STMN3, ARFRP1, ZGPAT, ENSG00000273154, AP001464.1, ASMER1, LINC02920, ENSG00000288536, ENSG00000280432, ENSG00000226580, BTG3-AS1, AP000855.1, ENSG00000230198, ENSG00000271486, ENSG00000233236, RPS3AP1, LINC01687, RNU2-55P, AP000402.1, LINC00158, MRPL39, AP001596.1,
CYYR1-AS1, ADAMTS1, RPL10P1, USP16, AF129075.2, AF124730.1, ENSG00000232118, KRTAP24-1, KRTAP7-1, TIAM1, SCAF4, ENSG00000238220, SYNJ1, PAXBP1-AS1, ENSG00000279690, IFNAR2-IL10RB, TMEM50B, DNAJC28, ITSN1, CRYZL1, LOC124905013, MIR802, AP000692.1, ATP5MFP1, DYRK1A,
AP001437.1, AP001437.2, KCNJ15, ETS2, ENSG00000205622, RPL23AP12, AF129408.1, ENSG00000238141, GET1, ENSG00000227406, LCA5L, JCADP1, BACE2, MIR3197, MX1, RIPK4, ENSG00000289513, C2CD2, ENSG00000289322, UMODL1, UMODL1-AS1, AP001625.1, AP001625.2, LINC01679, KRTAP10-11,
AL133499.1, POFUT2, ENSG00000223768, MTCO1P3, MIR6815, AL133492.1, PCBP3, PSMA6P3, LSS, MCM3AP-AS1, XKR3, ENSG00000253691, ENSG00000228045, MIR648, RIMBP3, ESS2, DGCR6L, AC007663.3, RNY1P9, ENSG00000290981, LINC01637, LZTR1, AC002470.1, MIR649, TUBA3GP,
RIMBP3C, CCDC116, PPIL2, AP000553.9, ENSG00000227710, IGLV11-55, AC245060.5, ENSG00000272779, ENSG00000211643, ENSG00000253889, ZNF280B, IGLV3-22, IGLV3-21, ENSG00000274381, GNAZ, ENSG00000227755, ENSG00000275609, ENSG00000218537, DDT, ENSG00000290199, ENSG00000224334, PIWIL3, CRYBB2P1, CRYBA4, MIATNB,
AL020994.3, LINC02554, ENSG00000289489, KREMEN1, RASL10A, AP1B1, ENSG00000290778, ZMAT5, UQCR10, AC004882.3, MTMR3, LIF, LIF-AS2, RNU6-564P, AC004832.4, AC004832.5, MTFP1, LOC105372990, SEC14L6, OSBP2, RN7SL633P, PIK3IP1, ENSG00000228839, PATZ1, ENSG00000213888
